GO term: N-sulfoglucosamine sulfohydrolase activity
Species: Rattus norvegicus
Database: Gene Ontology annotations
Description: Catalysis of the reaction: N-sulfo-D-glucosamine + H2O = D-glucosamine + sulfate.
Identifier: GO:0016250
Synonyms: N-sulphoglucosamine sulphohydrolase activity
Parent terms: is a hydrolase activity, acting on sulfur-nitrogen bonds
Aspect: molecular function
Evidence codes: IBA biological aspect of ancestor; IEA electronic annotation; ISO sequence orthology

Genes annotated directly (1):
- Sgsh (N-sulfoglucosamine sulfohydrolase): enables, IBA; IEA; ISO
